Organism: Homo sapiens
Source: Human Phenotype Ontology gene annotations

Genes with this phenotype in their diseases (47):
- CDON (cell adhesion associated, oncogene regulated): Microform holoprosencephaly (ORPHA:280200, occasional)
- SIX3 (SIX homeobox 3): Microform holoprosencephaly (ORPHA:280200, occasional)
- FOXF1 (forkhead box F1): alveolar capillary dysplasia with misalignment of pulmonary veins (OMIM:265380, 4/51)
- SALL1 (spalt like transcription factor 1): Townes-Brocks syndrome 1 (OMIM:107480)
- FANCF (FA complementation group F): Fanconi anemia complementation group F (OMIM:603467, 1/3)
- BUB1 (BUB1 mitotic checkpoint serine/threonine kinase): Mosaic variegated aneuploidy syndrome (ORPHA:1052, occasional)
- BUB1B (BUB1 mitotic checkpoint serine/threonine kinase B): mosaic variegated aneuploidy syndrome 1 (OMIM:257300, 1/10); Mosaic variegated aneuploidy syndrome (ORPHA:1052, occasional)
- FANCB (FA complementation group B): Fanconi anemia complementation group B (OMIM:300514, 2/6)
- KDM3B (lysine demethylase 3B): Diets-Jongmans syndrome (OMIM:618846, 1/16)
- TRIP13 (thyroid hormone receptor interactor 13): Mosaic variegated aneuploidy syndrome (ORPHA:1052, occasional)
- PORCN (porcupine O-acyltransferase): Focal dermal hypoplasia (ORPHA:2092, occasional)
- CAMK2A (calcium/calmodulin dependent protein kinase II alpha): intellectual developmental disorder, autosomal dominant 53 (OMIM:617798, 1/14)
- FLI1 (Fli-1 proto-oncogene, ETS transcription factor): Jacobsen syndrome (ORPHA:2308, occasional)
- FOXH1 (forkhead box H1): Microform holoprosencephaly (ORPHA:280200, occasional)
- FANCI (FA complementation group I): Fanconi anemia complementation group I (OMIM:609053, 1/3)
- TTC7A (tetratricopeptide repeat domain 7A): gastrointestinal defects and immunodeficiency syndrome 1 (OMIM:243150, 9/16)
- STAG2 (STAG2 cohesin complex component): Holoprosencephaly 13, X-linked (OMIM:301043, 1/12)
- NODAL (nodal growth differentiation factor): Microform holoprosencephaly (ORPHA:280200, occasional); heterotaxy, visceral, 5, autosomal (OMIM:270100, 1/35)
- TGIF1 (TGFB induced factor homeobox 1): Microform holoprosencephaly (ORPHA:280200, occasional)
- RFWD3 (ring finger and WD repeat domain 3): Fanconi anemia, complementation group W (OMIM:617784, 1/1)
- RFX6 (regulatory factor X6): hypoplastic pancreas-intestinal atresia-hypoplastic gallbalder syndrome (OMIM:615710, 9/10)
- CFAP45 (cilia and flagella associated protein 45): visceral heterotaxy 11 (OMIM:619608, 1/3)
- FGFR1 (fibroblast growth factor receptor 1): Microform holoprosencephaly (ORPHA:280200, occasional)
- MYCN (MYCN proto-oncogene, bHLH transcription factor): Feingold syndrome type 1 (ORPHA:391641, occasional); Feingold syndrome type 1 (OMIM:164280, 24/77)
- CHD7 (chromodomain helicase DNA binding protein 7): CHARGE syndrome (OMIM:214800)
- ZIC2 (Zic family zinc finger 2): Microform holoprosencephaly (ORPHA:280200, occasional)
- PTCH1 (patched 1): Microform holoprosencephaly (ORPHA:280200, occasional)
- GAS1 (growth arrest specific 1): Microform holoprosencephaly (ORPHA:280200, occasional)
- BUB3 (BUB3 mitotic checkpoint protein): Mosaic variegated aneuploidy syndrome (ORPHA:1052, occasional)
- CEP57 (centrosomal protein 57): Mosaic variegated aneuploidy syndrome (ORPHA:1052, occasional); mosaic variegated aneuploidy syndrome 2 (OMIM:614114, 1/4)
- FAAP100 (FA core complex associated protein 100): Fanconi anemia complementation group X (OMIM:621258, 1/1)
- CRIPTO (cripto, EGF-CFC family member): Microform holoprosencephaly (ORPHA:280200, occasional)
- FGF8 (fibroblast growth factor 8): Microform holoprosencephaly (ORPHA:280200, occasional)
- RERE (arginine-glutamic acid dipeptide repeats): neurodevelopmental disorder with or without anomalies of the brain, eye, or heart (OMIM:616975, 1/10)
- WBP11 (WW domain binding protein 11): vertebral, cardiac, tracheoesophageal, renal, and limb defects (OMIM:619227, 2/12)
- CENPF (centromere protein F): Stromme syndrome (OMIM:243605)
- SUFU (SUFU negative regulator of hedgehog signaling): Microform holoprosencephaly (ORPHA:280200, occasional)
- FBXO22 (F-box protein 22): Tayoun-Maawali syndrome (OMIM:621184, 5/14)
- DLL1 (delta like canonical Notch ligand 1): Microform holoprosencephaly (ORPHA:280200, occasional)
- ZIC3 (Zic family zinc finger 3): heterotaxy, visceral, 1, X-linked (OMIM:306955, 1/11)
- PIGN (phosphatidylinositol glycan anchor biosynthesis class N): Fryns syndrome (ORPHA:2059, occasional)
- FBN2 (fibrillin 2): Congenital contractural arachnodactyly (ORPHA:115, occasional)
- RTTN (rotatin): Microcephalic cortical malformations-short stature due to RTTN deficiency (ORPHA:468631, occasional)
- GLI2 (GLI family zinc finger 2): Microform holoprosencephaly (ORPHA:280200, occasional)
- DISP1 (dispatched RND transporter family member 1): Microform holoprosencephaly (ORPHA:280200, occasional)
- DYRK1A (dual specificity tyrosine phosphorylation regulated kinase 1A): Intellectual disability syndrome due to a DYRK1A point mutation (ORPHA:464311, very rare)
- SHH (sonic hedgehog signaling molecule): Microform holoprosencephaly (ORPHA:280200, occasional)

Phenotype: Duodenal atresia
A developmental defect resulting in complete obliteration of the duodenal lumen, that is, an abnormal closure of the duodenum.
Identifier: HP:0002247
Synonyms: Absence or narrowing of first part of small bowel
Parent terms: is a Abnormal duodenum morphology; is a Intestinal atresia
